# BETAMETHASONE

Organism: Homo sapiens
Source: DGIdb

Targets (9):
- ACHE (acetylcholinesterase (Yt blood group)): NCI
- ANXA1 (annexin A1): TEND
- AR (androgen receptor): DTC
- HMOX2 (heme oxygenase 2): NCI
- IGF2 (insulin like growth factor 2): NCI
- NFE2L2 (NFE2 like bZIP transcription factor 2): DTC
- NR3C1 (nuclear receptor subfamily 3 group C member 1): agonist; ChEMBL, DTC, GuideToPharmacology, TEND, TTD, TdgClinicalTrial
- PRL (prolactin): NCI
- PTGER4 (prostaglandin E receptor 4): NCI
